GO term: histone H4R3 demethylase activity
Species: Macaca mulatta
Database: Gene Ontology annotations
Description: Catalysis of the removal of the methyl group from a modified arginine residue at position 3 of the histone H4 protein. This is a dioxygenase reaction that is dependent on Fe(II) and 2-oxoglutarate.
Identifier: GO:0033749
Synonyms: histone demethylase activity (H4-R3 specific); histone H4-methyl-arginine-3 demethylase activity; histone H4R3me demethylase activity
Parent terms: is a 2-oxoglutarate-dependent dioxygenase activity; is a histone H4 demethylase activity
Aspect: molecular function
Evidence codes: IBA biological aspect of ancestor; IEA electronic annotation

Genes annotated directly (1):
- JMJD6 (jumonji domain containing 6, arginine demethylase and lysine hydroxylase): enables, IEA; IBA
